SP2 (Sp2 transcription factor)
Homo sapiens, ChEA3, GTEx co-expression library

Content: the 300 genes whose expression follows the factor's most closely across GTEx samples

Co-expressed genes (300):
KAT5, ZNF394, PIAS1, PCIF1, GMEB1, NFYC, HBA2, WAS, TBC1D25, LSP1, MPPE1, HBB, NHSL2, TAGAP, FGD3, ZNF586, ADGRE5, APOBR, PILRA, BUD13, SHISAL2A, ELL, NCR1, GRAP2, GMIP,
AOAH, LCP2, INE1, ZNF592, SART1, TNFSF8, STK10, FAM117A, ANXA2R, ARHGAP25, RHOG, TREM1, PSTPIP1, CD300LB, GPSM3, SIRPB1, CCDC97, RELT, DEDD, MEFV, HCST, PCED1B-AS1, TSPAN32, CEACAM3, HLA-B,
MTMR3, ZNF687, IL2RG, RIN3, SIGLEC7, PRAM1, FMNL1, AP5B1, YY1AP1, ADGRG3, CRTC2, AGO2, GRK6, BIN2, H2BC4, VAV1, DHX34, ADAM8, ADGRE3, GTPBP1, CD40LG, DOK2, SIRPG, HCAR3, GFI1B,
ZBP1, LRRC25, SH2B2, PIK3CG, MTMR14, MYO1F, SPI1, RNASEK, TLE3, SYTL3, LINC02481, RMC1, BIN3, SNAI3, IL12RB1, CD300C, ARHGAP45, CTDP1, SCML4, RAC2, C5AR1, R3HDM4, MIF4GD, ARRB2, DNTTIP1,
TBC1D10C, AXIN1, CFP, SP110, CCDC22, PHF12, DEF6, FYB1, H3-3A, NCF2, VASP, PADI4, UBASH3A, CYTIP, CD300A, LILRB3, SNX20, PIK3R5, TEPSIN, RAB1B, ARHGAP9, HBD, RHOF, PPCDC, TRMO,
USP4, CD96, ZNF407, DENND1C, ZDHHC18, GP1BA, NINJ1, SELPLG, CYB5R4, SIGLEC5, TCP11L2, CACNA2D4, CD2, VTI1A, RAB8A, FAM157A, RARA, CD3E, ADAMTSL4-AS1, LPAR2, CD244, PELATON, MPIG6B, CCNDBP1, MAP3K3,
RASGRP4, C6orf47, DOK3, FCN1, RNF166, SHKBP1, FERMT3, LITAF, SLC9A8, TMIGD2, RAB44, FBXO38, PYHIN1, ACAP1, CD3G, CYTH4, PATL2, LILRA1, SLA2, CD300LF, KLRD1, DEDD2, FCAR, GZMM, RIPOR2,
TXK, RIPK3, BACC1, ITGB2, C19orf38, ITGAM, DPEP2, APBB1IP, TMEM71, TGFB1, C5AR2, ELF4, TREML3P, BMX, HCAR2, CD5, LINC00324, LAPTM5, CD247, THEMIS2, ITGAL, TBX21, CD7, NRM, RGS19,
LENG1, CXorf38, DHX8, CDA, ARAP1-AS2, ITGB2-AS1, SEMA3F-AS1, STX11, TRAF3IP3, IKZF1, CARD19, RBM22, NCR3, SIGLEC14, UBALD2, RARA-AS1, TNFRSF1B, FCRL6, CD3D, NCF4, CD6, GPR132, LINC02273, LINC00528, CD33,
ARHGAP30, TBXAS1, CD101, GPR141, HCK, ADGRE2, SERTAD3, USP15, LINC00937, C11orf21, CD37, PXN-AS1, S100Z, QTGAL, TYROBP, LST1, BST1, ZNF143, CLEC4A, CSF2RA, DCAF15, CPPED1, UNC13D, XPO6, LILRA2,
PDK3, FPR2, HLA-C, SCNM1, B3GALT4, CCNJL, NAIF1, GATA1, TUBB1, RPS6KA1, WASHC2C, NCF1, NCF1B, CCDC174, CCR4, C14orf93, WIPF1, BICRAL, CTSW, ANKRD44, AKNA, CD8B, LUCAT1, CEACAM21, FLT3LG,
ZNF438, CWF19L1, SNORD89, HBA1, ATF7IP, APOBEC3A, CCNK, ARL11, PGS1, LILRB2, RGL4, BRPF1, C3orf86P, ZAP70, OSCAR, CMTM7, RSBN1, TNFRSF10C, STK17B, OSM, C16orf54, SAMD3, NFE2, MTF1, CLK3
